lateral longitudinal fasciculus
Danio rerio, ZFIN single-gene phenotypes, by affected structure or process

The lateral longitudinal fascicule is an ascending bundle of axons. The LLF contains fibers of the auditory and mechanosensory systems which originate in the primary sensory brainstem nuclei and terminate in the torus semicircularis.   The LLF lies dorsal to the superior reticular formation, adjacent to the ventral rhombencephalic commissure.  The LLF becomes displaced more laterally as it approaches the torus semicircularis.  The LLF is homologous to the mammalian lateral lemniscus.

Identifier: ZFA:0000534
Synonyms: lateral lemniscus; lateral longitudinal fascicle; lateral longitundinal fasciculus
Parent terms: is a brainstem and spinal white matter; part of medulla oblongata
Aspect: zebrafish anatomy

Genes whose perturbation gives this phenotype (10):
- slc2a2 (solute carrier family 2 member 2): (decreased thickness) AB/TL + MO1-slc2a2 ZDB-PUB-141009-5; (fasciculation) AB/TL + MO1-slc2a2 ZDB-PUB-141009-5
- unm_m569: (fasciculation) unm_m569<m569/m569> (AB) ZDB-PUB-970210-18; (decreased thickness) unm_m569<m569/m569> (AB) ZDB-PUB-970210-18
- slc2a1a (solute carrier family 2 member 1a): (axonal fasciculation decreased process quality) WT + MO1-slc2a1a ZDB-PUB-060323-23
- lot: (decreased thickness) lot<m236/m236> (AB) ZDB-PUB-970210-18; (fasciculation) lot<m236/m236> (AB) ZDB-PUB-970210-18
- uhi: (decreased thickness) uhi<m172/m172> (AB) ZDB-PUB-970210-18; (fasciculation) uhi<m172/m172> (AB) ZDB-PUB-970210-18
- cdh11 (cadherin 11, type 2, OB-cadherin (osteoblast)): (decreased size) WT + MO2-cdh11 ZDB-PUB-090716-3
- npc2.1 (NPC intracellular cholesterol transporter 2, tandem duplicate 1): (degeneration) npc2.1<waw302/waw302> (TL) ZDB-PUB-210515-9
- fmr1 (fragile X messenger ribonucleoprotein 1): (axon defasciculated) WT + MO1-fmr1 + MO2-fmr1 ZDB-PUB-061031-11; (decreased length) WT + MO1-fmr1 + MO2-fmr1 ZDB-PUB-061031-11
- sat: (fasciculation) sat<m465/m465> (AB) ZDB-PUB-970210-18; (decreased thickness) sat<m465/m465> (AB) ZDB-PUB-970210-18
- end: (fasciculation) end<m591/m591> (AB) ZDB-PUB-970210-18; (decreased thickness) end<m591/m591> (AB) ZDB-PUB-970210-18
